Acanthosepion pharaonis: curated Gene Ontology annotations
Source: UniProt-GOA
Evidence codes: ISS sequence or structural similarity

cytochrome-c oxidase activity (molecular function, GO:0004129)
- COI (Cytochrome c oxidase subunit 1): enables, ISS

mitochondrial inner membrane (cellular component, GO:0005743)
- COI: located in, ISS
